# Mediodorsal nucleus of the thalamus, central part

Organism: Mus musculus (genes given as human orthologs)
Source: Harmonizome dataset Allen Brain Atlas Adult Mouse Brain Tissue Gene Expression Profiles
Set type: tissue
Association: gene-tissue associations by differential expression of gene across tissues
Measurement: gene expression by in situ hybridization

High expression (788):
SUSD3, CXCL6, SERPINB4, ZAP70, RBM45, RNF220, RAD50, OR4C3, AMT, TEKTL1, UMODL1, ELF1, CNTN4, VGLL2, SEPTIN10, RCSD1, GASK1A, NXT1, GKN2, NTNG1, UNC80, STX5, NDC80, OR14J1, NOPCHAP1,
ASF1A, CCDC177, CCDC28A, SUB1, SHC3, STARD6, DLC1, ZNF579, DUS4L, DIXDC1, SAYSD1, RBMS1, MRGBP, ABHD12B, CREG1, PCDHA5, MOSPD2, HIP1R, GSTO2, XKR9, MYO3B, MAP3K8, PTPN14, DSG3, DDAH1,
ITGBL1, ZMAT4, SPSB3, KRT1, TOGARAM2, SYT9, MBIP, GRM1, XRRA1, OXSR1, SCAI, OFD1, KCNJ12, RORA, ZDHHC22, SLC35E2B, ENDOU, TMEM127, STOX1, IGF1R, GSS, HJV, TNFRSF18, MICAL3, TAF1,
OSBPL5, ZCCHC3, PTPN4, SLITRK6, CDKL1, KCNC2, CAPN13, UTP14C, MB21D2, ST6GALNAC3, GPR4, ERO1B, PMVK, OC90, ZDHHC17, LSM6, C11orf65, LYPD8, CACNA1G, STYXL2, KLF6, RAB3C, SPTAN1, NIN, VANGL1,
RASL11A, NSMF, SNTB1, GPR12, PTPN3, PAK1IP1, OR4D5, SNX29, SLC28A1, AGFG1, TTC5, SAMD5, ESYT2, ADARB1, HSPBAP1, GZF1, RBFOX1, HENMT1, SHISA9, GNB3, HOOK1, HRH3, LOC102288414, FAM185A, LYPD6,
PTPRN2, PLEKHG1, ARL3, CHCHD3, ARHGEF5, MGST2, TRPM6, GPR153, TLN2, MIF4GD, TTC19, TLK2, BMERB1, CLMN, MRPS28, PHLPP1, GTF2IRD1, PLGRKT, PDP1, EML1, ABHD13, SLC7A13, NEK1, NAPSA, ZC3H12A,
OR5J2, RIT1, LRTM2, CCDC136, WRAP73, ATF7IP2, AIMP1, ADGRF1, NOD2, TLR9, GDF11, GRK3, COL2A1, MCUB, CCDC134, PLPP4, MGST3, GALK2, ATP11A, CCDC18, C1QTNF7, PRKCH, NECAB1, AVPR2, RYBP,
GNA13, SERBP1, DOP1A, LEF1, CACNA1C, AFAP1, THSD7B, CDAN1, AOC3, ZNF18, CNOT11, PLCB4, CTRC, SRXN1, SPEM2, ANKRD34C, ME1, ST6GALNAC1, PGK1, ADAMTS15, TNFRSF10A, COL25A1, IRAG1, SDK2, GABRA4,
POLR2A, B4GALT5, OPRM1, CYP46A1, FLNB, CTNNBIP1, MYO5C, PHF7, ASGR2, PRKDC, ARID5B, FAM181B, INPP5A, GABBR2, TUBGCP5, CHST10, IDI1, PKMYT1, XYLT2, RNF145, ZBP1, SPG21, TMPRSS15, EPHA1, SLC29A1,
APOL6, GRID2IP, CPNE7, PRKCD, HPGD, NEK6, SLC6A17, GPR132, LCN2, LTN1, ZRANB1, UBE2E1, EPG5, GBA2, LRRTM1, CNNM1, LOC100506944, SLC23A2, NT5E, WNT5B, REV1, MPZL3, CHRNA4, RIMS3, PARD6A,
PSTPIP1, BBS9, GUCD1, LMNTD2, RAMP3, SHISAL1, FRYL, LHFPL6, C1QTNF6, MRPL49, DHX35, DUSP4, PCP4, KPNA2, PROX1, PPP4R4, NT5DC3, SLC17A6, NDUFA10, PIK3C2G, MYO1B, CPSF1, KBTBD12, NMNAT2, MEOX2,
PAXX, BPIFB4, LIN28B, FAM221B, APIP, ZBTB4, CACNA1B, ADGRA1, TMEM150A, NSF, PROS1, DYNC1LI1, GPR151, TAFA4, BOD1L1, RETREG1, HSPH1, CTNND1, IQUB, MARCO, ZNF319, TSPAN14, BRDT, DDHD1, DNAJC4,
ZNF658, SPTLC2, CEP95, ZFHX3, SECISBP2L, GRB14, COLEC11, BMAL1, LIN37, PHKA2, GCKR, SH3D19, RAB33A, SMC2, CYP17A1, ANAPC7, ADAMTS17, AVPI1, ERP27, DCTN2, OR6N1, RTL6, BLTP3B, PARP1, NDOR1,
FHOD3, CACNB2, OXR1, TEX38, ZNF804A, NEB, CCDC169-SOHLH2, PRKG2, C8G, CCDC81, IL1RAP, ATP10A, LY6G6C, DCAF6, AMOTL1, TCF7L2, INTU, ATP5F1D, HOATZ, GABRB2, OSBPL3, ZC2HC1B, AMTN, INPP4B, CEMIP2,
UBE2E3, PRELID1, MTHFS, TMEM236, RRM2, GPR179, IRS2, IMP4, RHOBTB3, NEIL1, OSMR, CRELD1, ZMYND19, OXCT1, TNFSF18, NRIP3, VHL, NME8, ZWILCH, SLFN12L, PAX1, SNX31, C4orf50, GABRD, RGS16,
NCOA3, JADE3, TPD52, STOX2, VWA3B, BTBD7, CFAP161, RNASE13, SERPINB13, CALR3, SCIN, AKAP13, LARS2, MTA2, NEUROG3, BOK, TUBB3, CTNNB1, ABCA12, CDK5RAP3, TSC2, SMAD2, COL12A1, ECHDC1, KLHL11,
DYNC2I1, PLEK2, SLITRK3, THADA, ARL14EP, CAPN10, HIVEP1, SHOX2, C8orf76, DLGAP5, RAD51D, RHBDD3, FAM110B, TMEM131, FLII, ADARB2, GPC1, LAMC3, TINAG, METTL8, NPTX2, UBTD1, ALX4, ZFAND6, MDFI,
ZNF292, RIMOC1, SLC25A37, ZNF423, MMP10, SYT7, FBXO36, MICAL2, PPP2CB, SLC7A8, CORT, MAP3K9, L1CAM, KCNJ9, ACSL3, RCAN2, COMMD2, CASP2, AQP2, AXIN2, DLGAP4, RUFY2, SCN2B, SMAD1, SLC6A7,
TBCK, PHACTR4, CHST6, FGF16, GLI2, RREB1, OR6A2, SHANK3, LONP1, VEPH1, CACNG5, ARSJ, RAB37, TROAP, AGRN, SUN2, EXOC3L4, EHBP1, ATOSB, SPTSSB, PEAK1, KDM3B, STXBP4, DEPDC5, RCN3,
ELMO1, CHST11, UROS, MEDAG, SLC24A3, ARHGEF40, GPAT2, PEPD, THY1, UQCC2, NSMCE2, LOC100129520, TIMP3, ZBTB21, SEC11A, ZNF428, ADAMTS19, PRDM1, RIMS1, MAP10, PANK1, MARS2, NDRG4, LPAR6, TECTA,
AKR1E2, DDX21, NHERF1, PPP2R2D, C11orf87, ADAMTS3, PJVK, BACE2, WDR45, DRC4, TEX47, IGSF21, SIRT4, CRYBG2, NANOS3, CLVS1, GBX2, LRRC7, ABHD16B, TMEM186, VCF1, RASSF3, WDR91, TMEM163, PPM1N,
NLRP9, TENT5D, SETBP1, AKAP10, MLF2, FMNL3, CD53, KCNH6, RHOU, PTPN7, TRUB1, SHC1, OTX2, DOCK11, KCNA4, LHFPL3, MISO1, AGTPBP1, RIC8A, MAOB, PPARD, GALNT17, MYO5A, SIRT7, IFNB1,
VDR, MAD2L2, DNAJC25, ZNF112, ZNF524, POLB, STK32B, ACAD11, BET1L, CACNG4, CKMT2, TFPI2, ADAD2, MRPS7, CLPX, STRAP, CD93, GRK5, FAM20C, SLC3A2, EDIL3, CWH43, SH3BP4, GJC1, HDAC9,
SNCAIP, ZBTB24, ATP11C, FGF7, LOXL2, PALM2AKAP2, GDF2, XDH, COMT, TOX3, C4orf36, MCCC2, ENOX1, ZCCHC7, HGH1, MFSD12, SPEM1, DLG5, FRAS1, CES3, SETDB1, FHDC1, ORC2, IYD, ZNF473,
FBXW11, FABP1, TSPEAR, CRYBG1, KLK10, TYSND1, ZP2, CERS4, ETS1, FAM81B, SIK3, TM9SF3, KRT5, PCDH10, TENT4B, MRPL9, GDPD5, GTSF1, CYYR1, TSPAN4, UCHL1, CFAP77, TXNRD3, ATXN7L2, CORO1B,
NPVF, SNX7, CEBPG, EIF4E2, TSSK4, OGG1, WNK2, FRMPD4, GOT2, PIK3C3, SLC25A42, STAU2, ZFX, TTC24, NINL, CAPN15, TET2, ARSA, IAH1, SLC24A2, PDZD8, PRP4K, SUCO, CFAP157, STUM,
DCLK2, PACSIN3, MAPKAPK5, FIGN, USP15, GPALPP1, CDKL5, PLIN4, SCUBE2, AGXT2, TBK1, HMMR, GART, PRRG4, B3GALT1, SPA17, ZBTB38, REEP2, FGF17, TRPC3, TANC1, EVI5, LYRM4, REM1, TM7SF3,
CSNK2A2, MSL1, WNT4, SRRM4, RTL3, MITF, ATG4B, IRF2, SULT1C2, PTER, ZNF787, RAB39B, CDK12, STRN3, IRF8, TOLLIP, RGS11, RAPSN, FAM216A, PARD6B, TADA3, SOCS3, SNX9, TTLL7, PEX16,
USP18, EXOC1, IQCE, RMDN2, DARS2, DNAJC6, ABHD15, KBTBD4, SGIP1, WDCP, SOCS6, OR10Q1, NIPSNAP2, MMGT1, SLC1A2, FUBP3, BRD1, TGFB1, BSDC1, ATP6V0C, CLASP2, HELZ, NOS2, ITSN1, MMRN1,
RAB4A, PRDX4, ASCL2, RDH16, PRKCQ, NEMP1, LRRC55, PPARA, UNC5C, WDR37, TMEM164, KCNS2, RAP1GAP, CHM, CNKSR3, PCSK9, HPSE2, CLDN22, SPOUT1, CKB, USHBP1, ADRA2B, CDPF1, KAT14, SAXO5,
TDP1, SCEL, EPB41L4B, INPP4A, MAP1B, MED11, PCDHA1, UFL1, TNNT1, TIMM10, SEMA4G, TIPARP, RTTN, EIF2S1, CHRNE, PAQR8, FITM1, TMEM202, RDH11, GIGYF2, DHDDS, HAUS2, FAF2, OR56A3, UBR7,
PHC3, SNX25, GBE1, PARVB, SP2, SCARF1, VWC2, RASGEF1B, SPAG4, APBB2, SELP, LACTB2, EGR4

Low expression (623):
B4GALT6, SGCD, NRAP, SLC26A8, KCNV2, SLC32A1, AGTR1, UGP2, SSBP2, IGSF3, MCEMP1, IRX4, TMEM218, SLC19A2, KIFC1, GMFB, SLC16A4, KCNK13, ZG16, GRXCR2, KCNIP1, GUCA1B, PDIA3, COL6A1, ENTPD6,
IZUMO1R, BRD8, SMIM19, ADAM33, LRRC66, MCRIP2, DNAJB12, PP2D1, SLC31A2, MTHFD2, TFAP2A, GPR85, KCNC4, SOCS5, NAT2, IPMK, RBCK1, PAPOLA, TPP1, ATP13A3, OTUD6B, OR51D1, NCR1, ELL3, GAD1,
MUC5B, PAX9, PENK, OR51F2, NFXL1, GNAZ, ILF2, TGM6, INTS7, NFIA, CNOT4, GLDN, CDKN2B, SLC16A14, BEST2, PHACTR1, MUC6, LAP3, CMTM3, CDT1, DPPA5, FGL2, FGF4, HTRA1, DKKL1,
MCM3AP, LAMP5, ARHGAP22, PIPOX, RBMX2, SERPINI1, SRGAP3, LMO2, PRKCI, VAMP4, GLIS2, SCG3, SLC10A6, APLNR, XK, RRP36, TAF4B, SIX1, ARHGEF39, LPP, ACKR1, DTNBP1, KRT7, RNF139, SOAT2,
FAM90A1, PARM1, FHL5, TLE3, DPF2, ASPHD2, GZMH, GSTM4, PRMT2IP, PMCH, PKIG, RCAN1, TMPRSS11D, SSTR3, NAA10, AP1G2, CIP2A, GAD2, PPP1R7, PLA2G10, WDR18, ERLIN2, C5AR1, USP25, SLC22A13,
FBN1, DLX2, NAA60, TRAF3IP3, GALNT15, DPYSL4, SLA, TMEM52B, LAMTOR1, HAS2, TRAPPC2L, BATF3, RBBP8, WSCD2, RAX, DHRS7, ACTC1, NGEF, HPCA, OLFML2B, RELN, CABP7, CLIP4, ACTR3, RABL3,
EVA1A, STAC2, MAPRE1, LIFR, SIGMAR1, TERF2IP, DPH6, SLC30A4, CTSE, TAX1BP1, CACNA1H, SLC26A6, GNG11, PFKFB3, LRRC8E, PDE11A, FEM1A, ACAP1, IAPP, PLCZ1, ATL2, CRHR1, PLAAT3, RPS12, FOSL2,
CNR1, TMEFF1, BDKRB1, CCKBR, EPB41L1, CNTD1, TNFRSF12A, ADGRL2, WASHC1, TIRAP, GFM2, PDGFD, PDGFB, HSPA14, ANO9, ZNF354A, DNER, TIMM50, ADAT2, GINS4, RPL35A, TMPRSS6, RYR2, COQ4, MAN1A1,
GOLGA7B, UMOD, LENEP, NEGR1, VAMP8, MYCT1, TRIM38, ZNF202, NRXN1, GALK1, PARD3, SH3BP5, GPT, RNASEH2B, TNPO1, AP5Z1, ADA, MFSD2B, MTBP, PFN2, SIRPB1, ZNF623, LPAR5, CHST15, SSH2,
PLA2G2C, DGKD, CHCHD6, COX6B2, LIME1, ITFG1, GORASP1, CD200R1, PROC, IGF2BP3, SLC35B2, AQP9, NHLRC3, SLC31A1, HLA-A, EXOC7, MED9, MBNL3, CPB1, CTF1, LSM4, ELMOD1, HIP1, PFKFB2, IDO1,
VANGL2, TRIM42, RGS10, NETO1, CALN1, CCNB1, ZNF583, MOCOS, SBNO1, FUNDC1, C1GALT1, SLC35A4, LCA5L, LEFTY1, TRPC7, MED20, CKAP2L, SKI, LRRN4, ZFP82, PIF1, APOC2, RNF40, TOP2B, KLK3,
BRICD5, KIF12, ADCY3, CNIH1, GJD2, CCN2, BCAS2, TMT1B, CDH23, OMG, STX1B, NUTF2, VILL, HIPK4, SNRNP27, HMOX1, MLC1, CTSK, INHBC, INAVA, HSD17B2, SLC35F1, CRTAM, SGPP1, ETV3,
MTERF2, KIF23, THRSP, TTC3, MEIS2, NCCRP1, DLG2, TRMT9B, MRGPRX3, RPS6KA6, PFDN1, ATP2B4, DEPP1, PDZK1IP1, SPTY2D1, PINX1, ASPH, TMEM213, GREM2, LHX4, PKP3, PRELID3A, BCL7B, GSE1, HECTD2,
CNRIP1, MAPK14, AP3S1, ERP29, EMP2, DEPDC1, STK40, CRP, ADAM18, ELOVL3, SLC9A6, TFRC, CDK2AP1, MANBAL, GET4, RETN, ADAMTSL5, CBX3, CAPN9, KRTAP13-2, MFSD6L, CCHCR1, PIN4, E2F3, ERAP1,
GDI2, TMEM147, SPON2, PDK4, DDRGK1, STAT4, OR2T8, IRF9, TMEM234, CSNK2B, GMPPB, STN1, NPTX1, PAN3, CAMK2G, ORMDL3, TMEM9B, CPT1C, SORL1, ADRA1A, GCM1, NFAT5, PIK3R1, MRPS6, PSENEN,
ADAT1, RUNDC3B, FSCN2, TENT5A, GRM3, NOC2L, UBE2V1, PRMT9, ALCAM, TRAPPC2, GLE1, CRYBB1, PTHLH, RNF208, TRIB2, SLC52A2, LXN, S100A9, CCKAR, ATP6V1D, PRSS23, ABLIM2, CCRL2, FANCA, ITPKC,
TMEM140, ARL5B, CDX2, GPR84, ATP8A1, PAH, HPCAL1, ARHGDIA, NDN, ZBTB48, FOXG1, APOA2, UBE2G2, SLC36A3, MSRB2, APOA4, OAZ3, AFDN, UGT2B10, AGPAT4, TRIM2, PSMD10, TMEM120A, VPS41, AFF4,
GARIN1B, CRTAC1, CD38, ABHD11, NFIB, GPR152, SLC35F5, MAPKAP1, PHKG1, MPEG1, CYBC1, COX10, CYTH4, TBC1D12, FRG1, SNX4, NDRG3, GABARAP, RPS7, NABP2, CYB561A3, SHBG, RASIP1, ITGB6, P2RY12,
CYGB, CDKN2C, SERPINE1, ARX, CPLX4, ARNT2, PAX3, CBLC, TMEM59L, USP51, MTUS2, LYSMD2, MPP4, GSTM5, SOX14, CFI, HDGF, UBL5, L3MBTL4, HES6, GPR37, MAML3, PTPRK, FHL2, SF3B4,
TMED4, BMP3, FOXP3, RPL5, KRT25, SLC5A3, PRKACB, ALKBH5, TSN, CSK, CCNH, ARPP19, POMK, TRH, PANX3, FST, NUFIP1, TRERF1, MFAP1, TOR1B, SYNCRIP, MCEE, ITGB3BP, TULP4, RASSF8,
ARHGAP33, DEPDC1B, CCDC70, C2orf80, SLC34A3, SORCS1, TMC8, FLJ22184, SLC4A10, SF3A1, ADRA2A, DLX5, TRIM71, NLRP3, MYO15A, WDTC1, CBY3, PAGR1, ROBO2, GPR149, RHOQ, CTSB, SMAGP, CAVIN2, BARX1,
MANEA, MROH6, TAF1D, SI, SST, KPNA1, PIM1, LGALS9B, RAB2A, LZTS2, TMEM9, GTF2H2, RPS19, ATP6V1B2, MATCAP2, SPNS2, TASL, RBL1, FCHO2, PCDHB14, NUMA1, TAS2R14, H2AZ1, NUDT22, ASB5,
RAPGEF4, PID1, NFKBIB, IDS, SSTR5, ACTL6B, UNG, APOBEC3B, SEMA3A, LGALS2, ZNF438, SLC16A6, RWDD4, PTGIR, CACNA1E, FGF1, RYK, GPHN, PLA2R1, FKBP5, CNGA2, MSH4, DAD1, SLC35H1, CANT1,
LRRTM3, ERBB4, GADD45A, GPM6A, UBASH3B, GLP2R, RASL11B, DOK5, ATP12A, ASPDH, COL7A1, FXN, CIZ1, EPX, CHRM4, SDF2, SLC11A2, GRPR, DHCR7, CEP290, PHPT1, STK11IP, CCN5, MIDEAS, SMARCAL1,
FSTL3, RECQL4, TMEM100, SMG9, GTF2H4, HNMT, L2HGDH, KRT28, PHYHIPL, FAIM, ARL6IP1, SMPX, UPK1A, ICAM2, NTRK3, ZNF691, THUMPD1, TAC1, GMPPA, ZFAND5, CYP20A1, CCL22, FARS2
